# BRSK2

Organism: Homo sapiens
Source: Harmonizome dataset Pathway Commons Protein-Protein Interactions
Set type: interacting protein
Association: protein-protein associations from low-throughput or high-throughput protein-protein interaction data
Measurement: association by data aggregation

BR serine/threonine kinase 2.  (NCBI Entrez Gene Database, 9024)

Genes (38):
CDC25B, RBFA, NSUN4, RBM26, NUP155, LLGL1, EIF4B, TJP1, TMEM160, PRKAA1, STRADB, CAB39, GTF3C1, MAP2, TJP2, STRADA, MAPT, STK11, POLRMT, VCP, MTM1, UBC, OBSL1, PRKACA, WEE1,
IQGAP1, GBF1, KBTBD7, COPS5, KBTBD6, CUL3, CDC25C, ERC1, TEFM, FZR1, MRPL45, PI4KB, NSMAF

Link: http://www.ncbi.nlm.nih.gov/gene/9024
